# intrinsic cardiomyopathy

Organism: Mus musculus
Source: Alliance of Genome Resources disease annotations
Further genes annotated only to more specific terms: 403
Evidence codes: IEA electronic annotation; TAS traceable author statement

A cardiomyopathy that is characterized as weakness in the muscle of the heart that is not due to an identifiable external cause.

Associated genes (26):
- Cct3 (chaperonin containing TCP1 subunit 3): implicated via orthology, IEA based on CCT3 (Dme)
- Cct4 (chaperonin containing TCP1 subunit 4): implicated via orthology, IEA based on CCT4 (Dme)
- Cct5 (chaperonin containing TCP1 subunit 5): implicated via orthology, IEA based on CCT5 (Dme)
- Cct6a (chaperonin containing TCP1 subunit 6A): implicated via orthology, IEA based on CCT6 (Dme)
- Cct6b (chaperonin containing TCP1 subunit 6B): implicated via orthology, IEA based on CCT6 (Dme)
- Cct7 (chaperonin containing TCP1 subunit 7): implicated via orthology, IEA based on CCT7 (Dme)
- Daam1 (dishevelled associated activator of morphogenesis 1): implicated, TAS (Daam1<tm1.1Tpy>) PMID:26526197
- Dsg2 (desmoglein 2): implicated, TAS (Dsg2<em1Spin>) PMID:36268721
- Mrps2 (mitochondrial ribosomal protein S2): implicated via orthology, IEA based on mRpS2 (Dme)
- Mrps33 (mitochondrial ribosomal protein S33): implicated via orthology, IEA based on mRpS33 (Dme)
- Myh7 (myosin, heavy polypeptide 7, cardiac muscle, beta): marker via orthology, IEA based on MYH7 (Hsa)
- Nppa (natriuretic peptide type A): marker via orthology, IEA based on NPPA (Hsa)
- Rpl27a (ribosomal protein L27A): implicated via orthology, IEA based on RpL27A (Dme)
- Rpl5 (ribosomal protein L5): implicated via orthology, IEA based on RpL5 (Dme)
- Rplp1 (ribosomal protein lateral stalk subunit P1): implicated via orthology, IEA based on RpLP1 (Dme)
- Rplp1rt (ribosomal protein lateral stalk subunit P1, retrotransposed): implicated via orthology, IEA based on RpLP1 (Dme)
- Rps13 (ribosomal protein S13): implicated via orthology, IEA based on RpS13 (Dme)
- Rps15a (ribosomal protein S15A): implicated via orthology, IEA based on RpS15Aa (Dme)
- Rps17 (ribosomal protein S17): implicated via orthology, IEA based on RpS17 (Dme)
- Rps3 (ribosomal protein S3): implicated via orthology, IEA based on RpS3 (Dme)
- Rps3a1 (ribosomal protein S3A1): implicated via orthology, IEA based on RpS3A (Dme)
- Rps5 (ribosomal protein S5): implicated via orthology, IEA based on RpS5a (Dme)
- Tnnt1 (troponin T1, skeletal, slow): implicated via orthology, IEA based on up (Dme)
- Tnnt2 (troponin T2, cardiac): implicated via orthology, IEA based on up (Dme)
- Tnnt3 (troponin T3, skeletal, fast): implicated via orthology, IEA based on up (Dme)
- Traf6 (TNF receptor-associated factor 6): marker via orthology, IEA based on TRAF6 (Hsa)

Identifier: DOID:0060036
Parent terms: is a cardiomyopathy
Child terms with annotated genes: arrhythmogenic right ventricular cardiomyopathy (23); left ventricular noncompaction (18); arrhythmogenic biventricular cardiomyopathy (1); hypertrophic cardiomyopathy (142); dilated cardiomyopathy (263); long QT syndrome (28); restrictive cardiomyopathy (31)
